Inverted Papilloma
Homo sapiens, Enrichr library DisGeNET

Set type: genes associated with a disease
Resource: https://www.disgenet.org

Genes (15):
- MIB1 (MIB E3 ubiquitin protein ligase 1)
- EGFR (epidermal growth factor receptor)
- SOX2 (SRY-box transcription factor 2)
- MSX2 (msh homeobox 2)
- BCL2 (BCL2 apoptosis regulator)
- CDKN2A (cyclin dependent kinase inhibitor 2A)
- TP53 (tumor protein p53)
- STMN1 (stathmin 1)
- FGFR1 (fibroblast growth factor receptor 1)
- MKI67 (marker of proliferation Ki-67)
- MLH1 (mutL homolog 1)
- FGFR3 (fibroblast growth factor receptor 3)
- MSH2 (mutS homolog 2)
- MT2A (metallothionein 2A)
- MSH6 (mutS homolog 6)
